Set: DLX2-DT
Species: Homo sapiens
Database: Enrichr library lncHUB lncRNA Co-Expression
Set type: genes whose expression correlates most with the named gene across public RNA-seq samples
Resource: https://amp.pharm.mssm.edu/lnchub/

Genes (100):
ARMC3, CKAP4, ARFIP2, XG, CNGA4, ENO4, THSD1, TUBA4A, WDR38, ITGA6, SAMD15, KLC3, FGFBP1, RSPH1, CFAP77, AKAP14, CAPSL, RHOD, SPRR1B, DYNLL1, HAT1, RBM4, PHLDB3, CREB3L4, DLK2,
KRT6B, ODAD1, TUBG1, FBXW9, EIF2B4, FOXJ1, DLX1, TEKT4, CCNO, CFAP73, TEKT2, AP2S1, DRC7, LRRC71, PTHLH, LRRC46, ZMYND10, CENPP, ZNF474, CDHR4, RUVBL2, DNAAF3, CTNNBIP1, RBM14-RBM4, GRIN3B,
TUBB4B, TUBA4B, TM4SF19-DYNLT2B, EFCAB12, CFAP251, CROCC2, DYDC1, LRRC8E, PIERCE1, RIBC1, ZNHIT2, RUVBL1, CFAP57, FSCN1, KRT16, COL17A1, AGTRAP, WDR54, ROPN1L, GAS2L2, SFN, CFAP99, KRT6C, ANKRD66, CFAP206,
C6orf118, CFAP157, LGALS7B, KRTAP19-6, CFAP107, CFAP184, GJB5, DLX2, DNAAF8, CIMIP2A, PRSS54, APOBEC4, PSMB5, IPPK, CFAP161, CFAP144, DSP, TENM2, DNAI1, PACSIN3, KRT14, PTRH1, CIMIP1, CFAP45, ODF2
